# regulation of inositol 1,4,5-trisphosphate-sensitive calcium-release channel activity (GO:0031585)

Organism: Mus musculus
Source: miEAA, GO Annotations indirect mature

microRNAs (12):
- mmu-miR-15a-5p
- mmu-miR-124-3p
- mmu-miR-185-5p
- mmu-miR-882
- mmu-miR-3473a
- mmu-miR-181a-5p
- mmu-miR-741-3p
- mmu-miR-9-5p
- mmu-miR-758-3p
- mmu-miR-129-5p
- mmu-miR-883b-5p
- mmu-miR-340-5p
